KIAA0319L (Homo sapiens): relations recorded in curated interaction databases

KIAA0319L interacts with ARF1 (BioGRID) [PMID 35844135]; ARF3 (BioGRID) [PMID 35844135]; ARF4 (BioGRID) [PMID 35844135]; ARF5 (BioGRID) [PMID 35844135]; ARF6 (BioGRID) [PMID 34079125]; ARL1 (BioGRID) [PMID 35844135]; ARL10 (BioGRID) [PMID 35844135]; ARL14 (BioGRID) [PMID 35844135]; ARL5A (BioGRID) [PMID 35844135]; ATP1B1 (BioGRID) [PMID 33961781]; BET1 (IntAct/BioGRID) [PMID 29568061]; CANX (BioGRID) [PMID 35271311]; CCDC40 (IntAct/BioGRID) [PMID 28514442, 33961781]; CCL3 (BioGRID) [PMID 33961781]; CD4 (IntAct/BioGRID) [PMID 28514442, 33961781]; CEACAM21 (BioGRID) [PMID 26186194]; CFTR (IntAct) [PMID 36012204]; CLEC12B (BioGRID) [PMID 33961781]; CLEC4D (BioGRID) [PMID 34709727]; DTX2 (BioGRID) [PMID 35198878]; ELOVL5 (BioGRID) [PMID 34079125]; EPO (BioGRID) [PMID 33961781]; FBXO2 (BioGRID) [PMID 33961781]; FCN1 (IntAct/BioGRID) [PMID 26186194, 28514442, 33961781]; FHIP2A (IntAct/BioGRID) [PMID 34882091].
KIAA0319L interacts with FHIP2B (IntAct/BioGRID) [PMID 34882091]; GINM1 (IntAct/BioGRID) [PMID 26186194, 28514442, 33961781]; GJA1 (BioGRID) [PMID 34079125]; GJD3 (BioGRID) [PMID 34079125]; GOLGA1 (BioGRID) [PMID 34079125]; GPRC5D (BioGRID) [PMID 33961781]; HLA-DRB1 (IntAct/BioGRID) [PMID 28514442, 33961781]; HOOK3 (BioGRID) [PMID 28718761]; HRAS (IntAct/BioGRID) [PMID 30194290]; HSPA13 (IntAct) [PMID 35914814]; IFITM1 (BioGRID) [PMID 34709727]; IFITM3 (BioGRID) [PMID 34709727]; IL31 (BioGRID) [PMID 33961781]; KCNJ2 (IntAct) [PMID 32541000]; KCNK3 (IntAct) [PMID 36012204]; KRAS (IntAct/BioGRID) [PMID 30194290]; LACRT (IntAct/BioGRID) [PMID 28514442, 33961781]; LAMP1 (IntAct/BioGRID) [PMID 29568061]; LAMP2 (BioGRID) [PMID 34079125]; LAMTOR1 (BioGRID) [PMID 34079125]; LGALS1 (BioGRID) [PMID 33961781]; LGALS3 (IntAct/BioGRID) [PMID 26186194, 28514442, 33961781]; LGALS8 (IntAct/BioGRID) [PMID 26186194, 28514442, 33961781]; LGALS9 (IntAct/BioGRID) [PMID 26186194, 28514442, 33961781]; LMAN2L (IntAct/BioGRID) [PMID 28514442, 33961781].
KIAA0319L interacts with LRRTM1 (IntAct/BioGRID) [PMID 28514442, 33961781]; MARCKS (BioGRID) [PMID 34079125]; MGAT4C (IntAct/BioGRID) [PMID 28514442, 33961781]; MMP3 (IntAct/BioGRID) [PMID 26186194, 28514442, 33961781]; MSN (BioGRID) [PMID 35271311]; NRAS (IntAct/BioGRID) [PMID 30194290, 30639242]; NRSN1 (BioGRID) [PMID 33961781]; NXPH1 (BioGRID) [PMID 33961781]; PCDHB7 (IntAct/BioGRID) [PMID 28514442, 33961781]; PI15 (BioGRID) [PMID 33961781]; PILRA (IntAct/BioGRID) [PMID 26186194, 28514442, 33961781]; RAB2A (BioGRID) [PMID 34079125]; RAB4A (BioGRID) [PMID 34079125]; RAB5C (BioGRID) [PMID 34079125]; RAB7A (BioGRID) [PMID 34432599]; RAC2 (BioGRID) [PMID 31871319]; RGS9BP (BioGRID) [PMID 33961781]; RHOA (BioGRID) [PMID 31871319]; RHOD (BioGRID) [PMID 31871319]; RHOG (BioGRID) [PMID 31871319]; RTN4R (IntAct) [PMID 20697954]; RYK (BioGRID) [PMID 33961781]; SERPINA12 (IntAct/BioGRID) [PMID 28514442]; SIAH1 (IntAct/BioGRID) [PMID 25416956]; ST14 (BioGRID) [PMID 33961781].
KIAA0319L interacts with ST8SIA4 (IntAct/BioGRID) [PMID 28514442, 33961781]; STX6 (BioGRID) [PMID 34079125]; TFRC (BioGRID) [PMID 34709727]; TGOLN2 (IntAct/BioGRID) [PMID 29568061, 35696571]; TMEM17 (IntAct/BioGRID) [PMID 26638075]; TMEM216 (IntAct/BioGRID) [PMID 26638075]; TMEM30B (IntAct/BioGRID) [PMID 28514442, 33961781]; TMPRSS11B (BioGRID) [PMID 34709727]; TMPRSS3 (IntAct/BioGRID) [PMID 28514442, 33961781]; TMX1 (BioGRID) [PMID 33961781]; TOP3B (BioGRID) [PMID 35748872]; TRIM67 (BioGRID) [PMID 36215168]; UBC (IntAct) [PMID 18511559]; VIRMA (BioGRID) [PMID 29507755]; ZRANB1 (BioGRID) [PMID 35944360].